stones
Homo sapiens, Harmonizome dataset GeneRIF Biological Term Annotations

Set type: biological term
Association: gene-biological term associations from literature-supported statements describing functions of genes
Measurement: association by literature curation

Genes (18):
ADRA1A, VIPR2, ADRB3, ABCC4, AMBP, CASR, KL, CAV3, PLAU, CYP24A1, SPP1, AR, APRT, UMOD, CCKAR, MGP, VDR, CLDN14
